Relations of Homo sapiens CCDC65 in MSigDB transcription factor motif sets, through Pathway Commons

CCDC65 has its expression controlled by HNF4A; HSF1; JUN; REPIN1; RFX1; TCF12.